Gene set: LPS6
Species: Homo sapiens
Database: Enrichr library DepMap CRISPR GeneDependency CellLines 2023
Set type: genes whose CRISPR knockout reduces the fitness of a cancer cell line
Resource: https://depmap.org/

Genes (422):
BAMBI, FLCN, KRTCAP2, RNF40, TSLIG3B, OARD1, SEC23A, DNAJB12, SLC2A1, TRABD2B, HEXIM1, NCOA4, SPAG9, ALDOC, MAP3K2, RAB21, XYLT2, TOX4, AQP7, C2CD4D, STH, NIPBL, ILK, H2AC7, APOBEC2,
ZNRD2, EPN3, ARHGAP11A, TMEM216, NDE1, ITGAV, MUS81, LLPH, TPH2, DET1, HOXC5, NUP42, CHTF18, NFU1, AP1G1, POM121, PSMG1, RASA4, RANBP3, MS4A15, PPP1R1A, NME1, NFKBIE, KREMEN2, NDUFA12,
POLE4, PSTK, TARBP2, SPNS1, TBX18, NFATC2IP, TRIM61, H1-2, ANKRD52, MREG, MARCHF5, DUSP3, SDHAF1, CIAO2A, SLMAP, MCMBP, RMI2, TRIM9, ZNF511, ZNF771, ALG5, TMEM230, CCDC12, PROC, RASGRP2,
CSKMT, MED19, TAFAZZIN, ZDHHC17, STOML2, ISYNA1, SWI5, STRN3, RBM12, PRDX2, OR1D5, MYO18A, FANCM, OST4, MARCHF4, CC2D1B, RANBP1, PPIH, GET4, KLF16, CLEC3B, MIB1, CDS2, DPY19L2, UBN1,
POT1, MIPEP, TWF1, ERBB2, TNS2, OXSM, CERS2, OVGP1, AKIRIN1, MDM2, P4HTM, PTBP1, HUS1, ESYT1, KRAS, ADPRS, RDH5, PIGS, B3GNT9, COG7, GATAD2A, MEAF6, TMEM97, TMED1, CTNND1,
NME2, TAF6L, SPMAP1, FAM221A, FRAT2, METTL17, OS9, TXNRD1, CTDNEP1, DEF8, CCDC191, DOLK, RABIF, LSM12, TADA2A, TSFM, SPAG4, CNOT7, SDF2, C17orf58, MAP3K11, BRMS1, BCDIN3D, IGSF3, SPAG5,
MYLK2, TTC19, UBR5, TREM2, MED24, FASN, SFTA2, C2orf68, HAP1, KRTAP4-9, KRTAP4-3, SCYL1, JTB, WDR44, METTL1, HOXD11, CACNB3, LENG8, SLC25A28, TRAPPC13, COG4, PSPC1, MARCHF9, KCNA3, RPP25L,
FANCF, TMEM169, KRT33A, OAZ1, HAPLN2, ACVR1B, CELSR3, ELOA, MANF, LPO, NPPC, GIGYF2, RUNX2, PROCA1, CFD, DAZAP1, AVIL, SCNM1, PSME4, UNC50, ZNHIT1, TAF1D, SNAP29, PPM1J, VCF2,
PLIN4, FERMT3, EHMT2, INHBE, YJEFN3, RELA, TMEM53, MED10, ZFC3H1, IWS1, GPI, MEIOC, TSC22D2, KIF2C, TFEB, TMCO6, SLC25A37, ESRRA, TOP3B, SELENOH, B4GALT2, TAF13, VPS52, FERMT2, POLE3,
PPP1R3E, CBFB, UCHL5, GPBAR1, MKRN1, OR9G1, CATSPER1, CLK2, SETDB1, HECTD1, UBL7, PRRC2A, TM7SF2, CDH2, RRAGA, SRRM2, TEN1, SEPSECS, NR2C2AP, NISCH, JUN, STARD7, ICE2, ZNF593, PABIR1,
PDS5A, GGNBP2, TRIM43, NFRKB, ARHGEF25, PRODH2, CFAP410, GNG3, HNRNPUL2, PTAR1, ARHGEF26, DBF4B, GGCX, INTS10, MAP4K2, ATP5MC1, KCNK7, ZNF622, CTSF, SLC3A2, FAM135B, CCDC43, KIF18B, UBE2Q1, CNIH4,
KCTD10, KIFBP, SVBP, KATNB1, RTN3, ANKRD17, CDH24, KCNC4, NACA2, H2AC25, BAD, CYP27B1, RPS6KA4, DSCC1, TACC3, SAMHD1, TEDC2, DERL2, B4GALNT1, UQCC3, BIRC6, RSAD1, XRCC1, UBA6, GCN1,
RGP1, LCE3A, TSPAN31, OGA, SLC44A3, KIF22, HNRNPA1, GLRX3, PRKRIP1, RNF168, SDHAF2, CASC3, PDGFRA, SZRD1, HNRNPA0, CMIP, CORO6, PCNX3, NUDT16L1, DPM3, HOXC10, CEP170, LAMTOR4, OBSL1, PLEKHJ1,
CSH2, RPL41, EPC1, TYRO3, QRICH1, KIF5A, NFYA, MBTD1, FAHD2A, LST1, RAB10, CDC42EP2, NEK1, HECTD3, ZDHHC18, LRRC73, RAB34, ABHD11, MYSM1, FOSL1, STN1, GOLGA2, C22orf39, SCG5, PYGM,
SLC25A1, OR4N2, LUC7L2, DDX19A, CHRND, NEDD9, C3orf38, LRRC37A3, TTC9C, HSF1, EEF1AKMT3, GP1BB, VTN, PLEKHM1, SEZ6, TCERG1, RBSN, FRRS1L, VCPKMT, NFE2L3, SPTSSA, CTXN1, BCAP31, FGFR1, ABHD15,
DPM2, VPS54, TRIP12, BLTP2, CUL2, SCAF1, STAMBP, NAA30, SINHCAF, HNRNPA2B1, AGAP2, PHF12, SMG8, MATN1, FN1, RRP36, RMND5A, NSMCE1, GPX8, EPOP, CPAMD8, PPIAL4G, UBE2S, SIGLEC11, MEX3A,
SSX5, RCOR2, ATP23, TMSB10, COPS9, ZFR, TLCD1, BAZ1A, EHBP1L1, PIGY, SLC35B2, AP1G2, SREBF1, PIGH, PPP1CC, WDR26, DDN, DUXA, FAF2, KLHL11, YTHDF2, PGBDF
